Set: TG(18:3(6Z,9Z,12Z)/18:3(6Z,9Z,12Z)/20:2n6)
Species: Homo sapiens
Database: Harmonizome dataset HMDB Metabolites of Enzymes
Link: http://www.hmdb.ca/metabolites/HMDB53070
Set type: metabolite
Association: protein-metabolite associations by manual literature curation
Measurement: association by literature curation

Genes (34):
APOA1, APOA4, APOA5, APOB, APOC3, APOE, CD36, CEL, CES1, CETP, CPT1A, CPT1B, CPT2, DGAT1, DGAT2, LIPA, LIPC, LIPE, LIPF, LIPG, LPL, MGLL, MOGAT1, MOGAT2, MOGAT3,
MTTP, P4HB, PLB1, PNLIP, PNLIPRP1, PNLIPRP2, PNPLA3, PNPLA4, SLC27A1
